VWA7 (Homo sapiens): relations recorded in curated interaction databases

VWA7 interacts with CLK1 (BioGRID) [PMID 26167880]; CUL2 (IntAct/BioGRID) [PMID 21145461]; FBXW8 (BioGRID) [PMID 31343991].